Organism: Rattus norvegicus
Source: Gene Ontology annotations
Aspect: molecular function
Evidence codes: IEA electronic annotation; ISO sequence orthology

Genes annotated directly (4):
- Txndc17 (thioredoxin domain containing 17): enables, IEA; ISO
- Txn1 (thioredoxin 1): enables, ISO
- Nxn (nucleoredoxin): enables, IEA; ISO
- Pgk1 (phosphoglycerate kinase 1): enables, ISO

Further genes annotated to more specific terms (5):
- Selenot (selenoprotein T)
- Txnrd3
- Txnrd1
- Txndc2 (thioredoxin domain containing 2)
- Txnrd2

GO term: protein-disulfide reductase [NAD(P)H] activity
Catalysis of the reaction: protein-dithiol + NAD(P)+ = protein-disulfide + NAD(P)H + H+.
Identifier: GO:0047134
Synonyms: protein disulfide reductase (NAD(P)H) activity; protein-disulfide reductase (NAD(P)) activity
Parent terms: is a protein-disulfide reductase activity; is a oxidoreductase activity, acting on a sulfur group of donors, NAD(P) as acceptor
Child terms with annotated genes: thioredoxin-disulfide reductase (NADPH) activity (7)
